Organism: Homo sapiens
Source: Gene Ontology annotations
Aspect: cellular component
Evidence codes: IDA direct assay; IEA electronic annotation; IPI physical interaction; ISS sequence or structural similarity; NAS non-traceable author statement; TAS traceable author statement

Genes annotated directly (3):
- LAMB1 (laminin subunit beta 1): part of, IPI with LAMA1 PMID:10964500; TAS PMID:14557481; IDA PMID:16289578; TAS PMID:21421915; 2 more
- LAMC1 (laminin subunit gamma 1): part of, NAS PMID:10964500; TAS PMID:14557481; TAS PMID:21421915; ISS; 1 more
- LAMA1 (laminin subunit alpha 1): part of, IPI with LAMB1 PMID:10964500; TAS PMID:21421915; IDA PMID:8601594; ISS; 1 more

GO term: laminin-111 trimer
A laminin complex composed of alpha1, beta1 and gamma1 polypeptide chains.
Identifier: GO:0005606
Synonyms: laminin-1 complex; laminin-111 complex
Parent terms: is a laminin trimer
